GO term: ribosylnicotinamide kinase activity
Species: Schizosaccharomyces pombe
Database: Gene Ontology annotations
Description: Catalysis of the reaction: beta-nicotinamide D-riboside + ATP = beta-nicotinamide D-ribonucleotide + ADP + H+.
Identifier: GO:0050262
Synonyms: nicotinamide riboside kinase activity
Parent terms: is a kinase activity; is a phosphotransferase activity, alcohol group as acceptor
Aspect: molecular function
Evidence codes: IBA biological aspect of ancestor; IEA electronic annotation; ISS sequence or structural similarity

Genes annotated directly (1):
- nrk1 (nicotinamide riboside kinase): enables, IEA; ISS; IBA
